# VDR (vitamin D receptor)

Organism: Homo sapiens
Source: TransmiR v3, ChIP-seq

Level 1: binding at a predicted promoter (177):
hsa-mir-10392, hsa-mir-10394, hsa-mir-10395, hsa-mir-10396a, hsa-mir-10396b, hsa-mir-10399, hsa-mir-10400, hsa-mir-10401, hsa-mir-106b, hsa-mir-11401, hsa-mir-1180, hsa-mir-12122, hsa-mir-12133, hsa-mir-12136, hsa-mir-1229, hsa-mir-1234, hsa-mir-1255a, hsa-mir-1271, hsa-mir-1278, hsa-mir-1296, hsa-mir-1302-10, hsa-mir-1302-3, hsa-mir-132, hsa-mir-139, hsa-mir-146b,
hsa-mir-151a, hsa-mir-181a-2, hsa-mir-181b-2, hsa-mir-1827, hsa-mir-191, hsa-mir-1976, hsa-mir-2052, hsa-mir-212, hsa-mir-22, hsa-mir-2276, hsa-mir-2467, hsa-mir-25, hsa-mir-3122, hsa-mir-3124, hsa-mir-3140, hsa-mir-3143, hsa-mir-3164, hsa-mir-3183, hsa-mir-3196, hsa-mir-3198-1, hsa-mir-3198-2, hsa-mir-320e, hsa-mir-330, hsa-mir-335, hsa-mir-33b,
hsa-mir-342, hsa-mir-3605, hsa-mir-3648-1, hsa-mir-3648-2, hsa-mir-3666, hsa-mir-3675, hsa-mir-3678, hsa-mir-3681, hsa-mir-3714, hsa-mir-3921, hsa-mir-3922, hsa-mir-3945, hsa-mir-425, hsa-mir-4260, hsa-mir-4269, hsa-mir-4279, hsa-mir-4280, hsa-mir-4293, hsa-mir-4420, hsa-mir-4430, hsa-mir-4435-1, hsa-mir-4437, hsa-mir-4440, hsa-mir-4441, hsa-mir-4457,
hsa-mir-4462, hsa-mir-4472-2, hsa-mir-4477b, hsa-mir-4498, hsa-mir-4507, hsa-mir-4513, hsa-mir-4521, hsa-mir-4526, hsa-mir-4530, hsa-mir-4537, hsa-mir-4538, hsa-mir-4539, hsa-mir-4634, hsa-mir-4638, hsa-mir-4648, hsa-mir-4666a, hsa-mir-4667, hsa-mir-4669, hsa-mir-4680, hsa-mir-4703, hsa-mir-4713, hsa-mir-4745, hsa-mir-4746, hsa-mir-4747, hsa-mir-4771-1,
hsa-mir-4796, hsa-mir-491, hsa-mir-492, hsa-mir-504, hsa-mir-5087, hsa-mir-5088, hsa-mir-5100, hsa-mir-5186, hsa-mir-5188, hsa-mir-5189, hsa-mir-5190, hsa-mir-5192, hsa-mir-548f-3, hsa-mir-5583-1, hsa-mir-568, hsa-mir-5684, hsa-mir-5687, hsa-mir-5693, hsa-mir-5696, hsa-mir-5700, hsa-mir-5704, hsa-mir-576, hsa-mir-5787, hsa-mir-6127, hsa-mir-613,
hsa-mir-616, hsa-mir-617, hsa-mir-618, hsa-mir-629, hsa-mir-630, hsa-mir-640, hsa-mir-648, hsa-mir-6505, hsa-mir-661, hsa-mir-6719, hsa-mir-6720, hsa-mir-6721, hsa-mir-6724-1, hsa-mir-6724-2, hsa-mir-6724-3, hsa-mir-6724-4, hsa-mir-6730, hsa-mir-6738, hsa-mir-6743, hsa-mir-6762, hsa-mir-6774, hsa-mir-6775, hsa-mir-6777, hsa-mir-6779, hsa-mir-6787,
hsa-mir-6796, hsa-mir-6823, hsa-mir-6825, hsa-mir-6833, hsa-mir-6859-2, hsa-mir-6859-4, hsa-mir-6860, hsa-mir-6880, hsa-mir-6890, hsa-mir-7152, hsa-mir-7159, hsa-mir-760, hsa-mir-7705, hsa-mir-7976, hsa-mir-7978, hsa-mir-8066, hsa-mir-8075, hsa-mir-8078, hsa-mir-8085, hsa-mir-8089, hsa-mir-9-3, hsa-mir-922, hsa-mir-92b, hsa-mir-93, hsa-mir-9718,
hsa-mir-9903, hsa-mir-9986

Level 2: binding at a promoter supported by high-throughput data (81):
hsa-mir-6844 hsa-mir-6803 hsa-mir-4438 hsa-mir-4523 hsa-mir-1248 hsa-mir-6852 hsa-mir-3609 hsa-mir-7111 hsa-mir-6793 hsa-mir-1238 hsa-mir-619 hsa-mir-6849 hsa-mir-1255b-2 hsa-mir-3115 hsa-mir-6802 hsa-mir-933 hsa-mir-3944 hsa-mir-762 hsa-mir-939 hsa-mir-647 hsa-mir-6847 hsa-mir-638 hsa-mir-6514 hsa-mir-4748 hsa-mir-671
hsa-mir-30b hsa-mir-6758 hsa-mir-6877 hsa-mir-4721 hsa-mir-3690-1 hsa-mir-5094 hsa-mir-3064 hsa-mir-5697 hsa-mir-6516 hsa-mir-6806 hsa-mir-6797 hsa-mir-3652 hsa-mir-4647 hsa-mir-223 hsa-mir-4485 hsa-mir-34c hsa-mir-4295 hsa-mir-6872 hsa-mir-6857 hsa-mir-5001 hsa-mir-1825 hsa-mir-612 hsa-mir-4642 hsa-mir-6766 hsa-mir-6853
hsa-mir-548e hsa-mir-5009 hsa-mir-30c-1 hsa-mir-7-1 hsa-mir-8077 hsa-mir-6859-3 hsa-mir-6816 hsa-mir-6885 hsa-mir-4764 hsa-mir-30e hsa-mir-30d hsa-mir-1914 hsa-mir-186 hsa-mir-6735 hsa-mir-3942 hsa-mir-6874 hsa-mir-4451 hsa-mir-21 hsa-mir-34b hsa-mir-6790 hsa-mir-6751 hsa-mir-6866 hsa-mir-6804 hsa-mir-711 hsa-mir-1273c
hsa-mir-1226 hsa-mir-3912 hsa-mir-4448 hsa-mir-5047 hsa-mir-6798 hsa-mir-4655
